Organism: Homo sapiens
Source: ENCORI (starBase), predicted sites supported by Argonaute CLIP-seq

Targets (952):
ELF1, PTP4A1, HYCC1, ATP11B, ST6GAL1, TOR1B, ZDHHC21, PAPOLA, PRKACB, CLTC, ARHGAP1, LMNA, IQGAP1, TBC1D13, IGF2BP1, MYCT1, TMBIM6, RPS6KB1, GALNT3, AGO1, HIF1AN, FST, RB1, XIAP, EIF4EBP2,
ZKSCAN1, THY1, BTG3, PDZD8, ACSL3, TMED7-TICAM2, LPGAT1, UBP1, PTBP3, ABL1, PM20D2, YARS1, EYA3, CALM3, SIN3B, MECP2, RHOB, ABHD12, ZBTB40, ANKIB1, IGF1R, MYD88, PDLIM5, AC026464.6, NPRL3,
CTNNA1, UFM1, PGR, CBX5, SSR3, MTX3, TUBE1, SMAD5, PHF19, RAB22A, PTPRT, FRS2, ATN1, SORBS3, IREB2, PRELID3B, ZNF24, HNRNPDL, CHL1, IER2, PRICKLE1, TMEM263, PDK4, FOXN2, SERINC3,
BLOC1S5, SFRP1, PCDH20, NCBP2, SEMA4C, SYVN1, CDC42SE2, NUP188, ANKRD1, TAX1BP1, UBE2D2, INPP5B, ZFYVE27, ZNF664, SLC8A1, UBE2G1, UFC1, SGPP1, ABHD2, HMGB3, ATG12, CHI3L1, MED17, DNAJB1, NKD1,
VGLL3, EEIG2, IGFBP5, RBBP7, CENPK, NIPAL3, KIT, GAPVD1, RC3H2, LANCL1, RHOBTB3, NAV2, DNAJC7, NCAPG2, ABL2, CYCS, GOLT1B, RGP1, PDE3A, SHLD2, RBSN, NTRK2, CD70, PALLD, SERTAD2,
CMTM4, NEO1, JRK, CRTAP, USO1, PARG, AP1S2, NEDD8, SRSF1, OXCT1, RAVER1, TSLIG3A, AP001931.2, BNIP3L, NUP155, POLR2L, IGFBP3, DCAF7, KLF10, SLC11A2, PTEN, GABPA, INO80D, TSN, WDR82,
DENND6A, GLCE, SLC38A2, CHEK1, NCEH1, CDV3, PURA, SERPINB9, SFXN1, KCNJ9, FAM234B, NEDD9, CEP57L1, EID2, UNG, CACNG3, ANTXR1, CPD, ZNF322, RASSF5, ADIPOR2, ASCC3, SLC25A46, NUFIP2, IGF2R,
CCND1, MAP1B, NEK6, SYAP1, HECW2, CCNL2, NUP50, LONRF1, DEK, MAFG, SELENOF, SP3, NAA50, FLRT2, KIAA1191, CLIC4, PPP2R5D, ZNF92, CLCN4, NAT9, LHPP, SYNPO2L, KIN, MORF4L1, IL1A,
BZW2, SELENOW, UNC119B, COX15, C1orf216, CTBP1, NAT10, USP22, ARID3B, PCDHA1, FMNL2, SLC38A1, RBM7, WDHD1, SLC35E1, PSMB5, NR2C2, ATP13A3, WDR36, SLC23A2, PCDHA5, GINS4, ASXL2, ANKRD11, PTPN1,
PCDHA12, TTC33, KIAA1217, F2R, RAB11A, KCTD21, GRIN3A, SLC44A1, ANGEL2, ITGB8, RUNX1, CUL4A, UQCRFS1, NUS1, SMC4, ZNF713, LRPAP1, ZNF618, RUSF1, B2M, GATA3, PAIP2B, PTGFRN, CMTM6, RAB4B-EGLN2,
GAREM1, GUCD1, CD22, KAT6A, USP1, PLPP3, ZDHHC17, VPS41, DNAJC19, GDAP1, AQP3, KDR, RWDD3, CD55, SLC39A11, RBPJ, LSM14A, KPNA1, DNAJA3, DAPK3, KLF13, PITPNM2, KTN1, HECTD2, KRIT1,
CRIPT, AL135905.2, ARHGAP5, ACBD5, RGMB, NEDD4L, PTPRU, IGIP, MTSS1, HEATR3, PRKAA2, FGF2, TSPAN1, GBF1, MARCHF8, KMT2C, AFAP1, PIM3, RNF19A, VCPKMT, TXNRD1, PIP4K2C, DBT, PDCD4, THOP1,
APPL1, ISG20L2, CENPN, GRIA2, DICER1, SYBU, DMXL1, RTL10, CCDC47, TRAK2, ANKFY1, ZC3HAV1, HYCC2, GARIN2, RDH11, PANK3, TVP23B, DNAJC10, NAPEPLD, KCNAB1, HUS1, ABCB1, EIF5A, RNF44, IL6ST,
MYH9, LMBR1, PKD1, SRSF11, ARL5A, UBXN7, NIPA1, VPS33B, TJP2, DBNDD1, DIP2B, PCDHA11, SLC41A1, COG8, ACACA, XPNPEP3, FEM1C, NARS1, LIN28B, CYP51A1, SPIN4, ELF4, PCDHAC2, DOP1A, ADA2,
STAT3, ETS1, MED21, KPNA2, DCTN4, C9orf40, AK2, ARPP19, NRIP1, CCDC186, PCSK6, TBC1D14, TMED3, GLMP, MED4, NFIB, PCDHA10, RSL1D1, NEBL, EMC1, KCTD7, CANT1, ABI2, CAPZB, CTSZ,
NFAT5, FAM107B, MRPL40, PCDHA4, TMEM268, LRRC58, ZNF714, PTAR1, STAT2, CDH13, ACVR1B, PCDH9, CEMIP, NECTIN1, SLC60A2, CACNB4, AGPAT3, EFR3A, GORASP2, AURKA, EDC3, HELZ, DHCR24, UPF1, PHACTR2,
PPP1R3D, MOSPD2, CCSER2, ZNF608, SH3BP5, SLC30A7, FASN, ZNF106, SLC16A3, AP1G1, DEDD, LARP1B, PRKX, ZNF25, THRAP3, GOLM1, TMEM126B, CBX2, CD47, AEBP2, FZD7, IL17RD, TMEM254, PCDHA3, PSMB3,
UBAP2L, KMT5C, SNAPC3, PCDHA13, TMEM64, NFKB1, BHLHE40, DYRK2, ERGIC1, TLCD4-RWDD3, PPP1R14C, TPT1, KIF1C, MYL6, UBE2Q1, MBNL3, MFHAS1, MAML1, CLSTN3, CTPS1, SLC5A3, STX17, UBE2O, CYRIB, SNRNP200,
BHLHE41, PCDHA8, WASL, ITPRIPL2, PTPN21, SEPHS1, ST18, SRF, APP, RARB, LSM4, SNX30, UBXN4, RNMT, MCCC2, RAB11FIP5, PDPR, ZNF37A, NBEA, MRI1, ZYG11B, PCDHA7, NELFB, ST13, MAF,
MDH2, RPL14, MAN2A1, SON, GABARAPL1, BAHCC1, CSNK1G3, GOLM2, BDKRB2, ZSCAN25, CERS6, TIA1, AKT3, WBP4, ARHGAP32, ZNF480, ANKRD52, ATXN1, SYNJ2BP, TCEAL1, TMEM248, ADAR, RCN1, TOB2, TCEAL4,
PPM1A, SLC71A2, FCF1, DDOST, HAUS3, FOXJ2, PROX1, BORCS7, BAZ1B, CDK12, NHLRC2, FHIP2A, CRIM1, GMEB2, SH3BGRL2, IGSF3, NUP43, MACIR, SCD, TAFAZZIN, ZFHX3, AIDA, RREB1, TTC17, ECEL1,
SLC7A2, PMM2, LNPEP, HDGF, ATP6AP2, PCDHA9, SHROOM2, RPL13A, PDS5B, NUP58, EEF2K, NELL2, AREL1, PCMT1, TMEM256-PLSCR3, SRSF3, SFXN2, PPP1R3C, PCDHAC1, CBX1, CAP2, ARCN1, SPIRE1, ATP9A, ZBTB34,
FAM168B, CFL2, SLC48A1, HACD2, ORMDL3, TTPAL, ESF1, UBC, CCNG1, KPNA6, THBS2, EIF2AK2, CAMK2N1, LASP1, PHLPP2, YEATS4, NOTCH1, IMPACT, SLC7A1, SRSF7, RCOR1, KLHL24, OTULIN, TICAM2, DPY19L1,
TNFRSF10B, YY1, BACH1, SELENOH, WDR48, GPM6A, SUDS3, EIF5, LINS1, FNBP1, EXOG, TAF4B, SPEN, LGR4, NUDC, TMEM181, SAE1, ZNF343, KCTD12, ATXN2, ZKSCAN8, HRK, ATRAID, LAPTM4B, ARMC8,
PHACTR4, FUBP3, MDM4, FADD, TMTC4, IBA57, ENC1, CTNND2, ITGA6, OGA, ESRP2, ZNF326, SLC25A24, MTG1, PRP4K, GPX3, PRKCI, DCPH1, DLD, ZMYND11, DYRK1A, SULF1, PCDHA2, MTUS1, PDXK,
KCTD9, RTKN2, KIRREL1, LRRC41, UBE2I, DENND4C, STK35, CLCN5, MKRN1, EZH1, DAG1, ITGA2, GLO1, TMTC1, EREG, GLI3, ADGRG6, RPL27A, OSTM1, MRPL34, MAPRE1, CXCL2, UBQLN4, PTDSS1, TARDBP,
RMI2, CPEB3, GNAS, ZNF621, HTATIP2, SOCS4, SLC17A5, UNC13A, BNIP2, GNG12, VHL, MIDEAS, FGFR1, CRCP, TAF8, RTN3, FOXF2, UVRAG, TNFAIP1, SNX16, CTNND1, PHF20L1, ANGEL1, SCAMP5, SLC7A11,
C6orf120, PWWP2A, EGLN2, MREG, FGF1, EFHD1, PRKCE, CASK, CHP1, BCAT2, ITCH, AL592490.1, PLK2, ZNF451, ADIPOR1, ITM2B, TYW3, H2AX, SEPTIN8, PALM2AKAP2, TMEM33, MEX3C, MAK, PURB, GOT2,
FAM219B, PTPRJ, AKIRIN1, GNG4, SMOC1, CLOCK, MED22, EHD2, CNOT6L, AL035078.4, PYGB, VDAC3, TSC1, PARD6B, DUSP16, RAP2B, RAP2A, KDELR2, CDC42EP3, BCL2L13, EPHA4, ZNF770, LUZP1, NIN, C1orf115,
AEN, CIAPIN1, CD59, ARL10, BACH2, MANEAL, TMEM51, ARFRP1, XPO1, COPA, FANCL, KIF3B, SEPTIN6, MKLN1, ARHGAP35, IPO5, RPS6KC1, TTYH3, FADS1, GNA13, DCP1A, TMED7, FUT9, SACM1L, NDUFAF4,
ZNF512B, EXTL3, MACROD2, LEPROTL1, CKAP4, SESTD1, GATAD2B, NCKIPSD, FGFRL1, RPL22, DCTD, LTN1, CARNMT1, C19orf12, CSRP1, OXR1, UBQLN1, ZDHHC22, NT5DC1, TRIM22, VPS39, NPTX1, RBM23, RBBP9, TRAP1,
PDF, SSH2, AC011511.4, PCGF5, CNTN2, GFOD1, RBPMS, GJC1, C9orf85, LPP, CCND2, PHC3, CLDN1, TNPO1, ALG8, NFATC2IP, MEX3A, SMAD4, AL360181.3, SLITRK1, LRIF1, WEE1, KRAS, GPR107, MIER1,
BLCAP, IPO8, WASHC4, VMA21, PPP1R12A, TRMT2A, MIGA1, RC3H1, SLC31A2, DDX6, COX14, CDC42, MRPL30, CGGBP1, RFWD3, LHFPL2, C5orf24, TRIM4, ZSCAN2, PLSCR3, ERO1A, EMC10, TNRC6B, MEF2C, GID8,
PPM1L, XRCC5, ZRANB1, KDM5B, SLA, PEAK1, SPRY2, ADAM17, SH3PXD2A, GIT1, SLC25A5, SC5D, FOXN3, COA5, TP53RK, CNOT6, ATP5MJ, EGLN3, RIMOC1, PDK1, ASB1, TMED5, TMEM25, CABLES1, SIK1,
MED13, SMARCC1, UBE3C, HOXB3, PDE5A, IRS2, CAST, MGAT2, RAD1, CLPX, ACADVL, PEX2, NETO2, ATP2B1, FARP1, BRD9, CHD9, NCOA3, ZNF780A, NLGN1, WAC, ACTR3B, TXNDC15, DDX19A, CDK6,
YAP1, TNKS, PLEKHB2, OSBP, POFUT1, AL358113.1, ATP1B1, DDHD1, YOD1, POLQ, ID4, NAA60, PCDHA6, SRRM2, STC2, AC012184.2, SLC25A14, L2HGDH, SUV39H1, RCHY1, SLC6A6, GABPB2, WASF2, STARD7, UTP11,
TADA2B, PRDM15, CHAMP1, M6PR, ST3GAL4, SUCO, CAPRIN1, MACC1, NAP1L1, EPB41L4B, ATRNL1, TBC1D2B, CSNK1G2, TGOLN2, ARRDC4, TMEM109, TCEAL5, USP46, ZNF282, CDC5L, MRFAP1, SMG1, APLP2, PPTC7, WDR77,
BRK1, SMPD4, PSMD10, MAP2, SF3A3, ASPNAT, LDLR, SAR1A, NUDT16, BCAT1, MRPL49, YIPF6, CCT3, MTR, RPL23, EFNA3, NF1, PHF5A, REPIN1, ZFYVE26, TNS1, ZBTB5, JADE2, VMP1, KIFC2,
GLDN, SUCLA2

microRNA: hsa-miR-532-5p
